GO term: protein import into mitochondrial matrix
Species: Canis lupus familiaris
Database: Gene Ontology annotations
Description: The import of proteins with mitochondrial targeting sequence from the cytosol across the mitochondrial outer and inner membranes into the matrix via TOM-TIM23-PAM.
Identifier: GO:0030150
Synonyms: mitochondrial matrix protein import; protein transport into mitochondrial matrix; TOM-TIM23-PAM presequence matrix import pathway
Parent terms: is a protein transmembrane import into intracellular organelle; is a protein localization to mitochondrion; is a import into the mitochondrion; is a mitochondrial protein import pathway
Aspect: biological process
Evidence codes: IBA biological aspect of ancestor; IEA electronic annotation

Genes annotated directly: involved in, IEA; IBA (7):
- TIMM44 (translocase of inner mitochondrial membrane 44)
- TIMM21 (translocase of inner mitochondrial membrane 21)
- TOMM40 (translocase of outer mitochondrial membrane 40)
- TOMM20 (translocase of outer mitochondrial membrane 20)
- TOMM40L (translocase of outer mitochondrial membrane 40 like)
- TIMM23 (translocase of inner mitochondrial membrane 23)
- TOMM20L (translocase of outer mitochondrial membrane 20 like)

Genes annotated directly: involved in, IEA (8):
- A0A8I3MH63
- TOMM34 (translocase of outer mitochondrial membrane 34)
- DNAJC15 (DnaJ heat shock protein family (Hsp40) member C15)
- DNLZ (DNL-type zinc finger)
- LOC102152446 (coronin-7)
- TOMM7 (translocase of outer mitochondrial membrane 7)
- TIMM17A (translocase of inner mitochondrial membrane 17A)
- HSP90AA1 (heat shock protein 90 alpha family class A member 1)

Genes annotated directly: involved in, IBA; IEA (6):
ROMO1, DNAJC19, GRPEL1, A0A8I3SCM9, TOMM70, TIMM50

Genes annotated directly: involved in, IBA (4):
- A0A8I3S5W1
- A0A8I3P345
- TOMM22 (translocase of outer mitochondrial membrane 22)
- LOC100855486 (mitochondrial import receptor subunit TOM22 homolog)
